# resistance to chemicals: decreased (miconazole)

Organism: Nakaseomyces glabratus CBS 138
Source: Candida Genome Database phenotype annotations

Genes whose perturbation gives this phenotype (7):
- AQR1 (Aqr1p): null, haploid, classical genetics PMID:23805133
- EPA3 (EPA3): null, haploid, classical genetics PMID:30348666
- GAS1: null, haploid, classical genetics PMID:26512119
- HAP1A: null, haploid, classical genetics PMID:35050001
- PDR16 (phosphatidylinositol transporter): null, haploid, classical genetics PMID:23939632
- TPO1_1: null, haploid, classical genetics PMID:26512119
- TPO1_2 (MFS transporter): null, haploid, classical genetics PMID:26512119

Parent terms: is a resistance to chemicals: decreased
